Organism: Macaca mulatta
Source: Gene Ontology annotations
Aspect: biological process
Evidence codes: IEA electronic annotation

Genes annotated directly (2):
- ALDH5A1 (aldehyde dehydrogenase 5 family member A1): involved in, IEA
- SDHA: involved in, IEA

Further genes annotated to more specific terms (3):
ABAT, GAD1, GAD2

GO term: succinate metabolic process
The chemical reactions and pathways involving succinate, also known as butanedioate or ethane dicarboxylate, the dianion of succinic acid. Succinate is an important intermediate in metabolism and a component of the TCA cycle.
Identifier: GO:0006105
Synonyms: succinate metabolism
Parent terms: is a dicarboxylic acid metabolic process
Child terms with annotated genes: GABA shunt (4)
